Organism: Homo sapiens
Source: Probes & Drugs

Targets (31):
- NR1I2 (nuclear receptor subfamily 1 group I member 2): biochemical pActivity 5.29; cellular pActivity 4.95
- NR3C1 (nuclear receptor subfamily 3 group C member 1): biochemical pActivity 5.06
- PGR (progesterone receptor): biochemical pActivity 5.31
- ADRA1A (adrenoceptor alpha 1A): biochemical pActivity 4.8; cellular pActivity 4.96
- CACNA2D1 (calcium voltage-gated channel auxiliary subunit alpha2delta 1): inhibitor
- SCN1A (sodium voltage-gated channel alpha subunit 1): biochemical pActivity 4.58
- RORC (RAR related orphan receptor C): biochemical pActivity 4.85
- ABCB1 (ATP binding cassette subfamily B member 1): cellular pActivity 4.36
- CACNA1S (calcium voltage-gated channel subunit alpha1 S): blocker; drug target
- KCNH2 (potassium voltage-gated channel subfamily H member 2): biochemical pActivity 4.64
- ADORA2A (adenosine A2a receptor): biochemical pActivity 5.26; cellular pActivity 5.52
- CACNB2 (calcium voltage-gated channel auxiliary subunit beta 2): inhibitor
- SCN3A (sodium voltage-gated channel alpha subunit 3): biochemical pActivity 4.58
- CACNA1C (calcium voltage-gated channel subunit alpha1 C): inhibitor, antagonist; biochemical pActivity 7.1; cellular pActivity 8.52
- PDE3A (phosphodiesterase 3A): biochemical pActivity 5.21
- FFP: biochemical pActivity 4.42
- CNR1 (cannabinoid receptor 1): cellular pActivity 4.92
- ADORA3 (adenosine A3 receptor): biochemical pActivity 6.21; cellular pActivity 5.27
- SCN5A (sodium voltage-gated channel alpha subunit 5): cellular pActivity 5.07
- CYP1A2 (cytochrome P450 family 1 subfamily A member 2): cellular pActivity 6.0
- LMNA (lamin A/C): biochemical pActivity 5.1
- HTR2B (5-hydroxytryptamine receptor 2B): cellular pActivity 4.77
- ADORA1 (adenosine A1 receptor): biochemical pActivity 4.69
- PDE4D (phosphodiesterase 4D): biochemical pActivity 4.96
- DRD3 (dopamine receptor D3): biochemical pActivity 5.0
- ABCC4 (ATP binding cassette subfamily C member 4 (PEL blood group)): cellular pActivity 4.78
- OPRM1 (opioid receptor mu 1): biochemical pActivity 5.03
- CACNA1D (calcium voltage-gated channel subunit alpha1 D): blocker, inhibitor; biochemical pActivity 6.7
- SCN2A (sodium voltage-gated channel alpha subunit 2): biochemical pActivity 4.58
- CACNA1F (calcium voltage-gated channel subunit alpha1 F): blocker; drug target
- ABCB11 (ATP binding cassette subfamily B member 11): biochemical pActivity 4.79; cellular pActivity 4.48

Compound: NISOLDIPINE
